TG(18:3(6Z,9Z,12Z)/18:3(6Z,9Z,12Z)/18:3(6Z,9Z,12Z))
Homo sapiens, Harmonizome dataset HMDB Metabolites of Enzymes

Link: http://www.hmdb.ca/metabolites/HMDB53069
Set type: metabolite
Association: protein-metabolite associations by manual literature curation
Measurement: association by literature curation

Genes (34):
APOA1, APOA4, APOA5, APOB, APOC3, APOE, CD36, CEL, CES1, CETP, CPT1A, CPT1B, CPT2, DGAT1, DGAT2, LIPA, LIPC, LIPE, LIPF, LIPG, LPL, MGLL, MOGAT1, MOGAT2, MOGAT3,
MTTP, P4HB, PLB1, PNLIP, PNLIPRP1, PNLIPRP2, PNPLA3, PNPLA4, SLC27A1
